Organism: Homo sapiens
Source: Harmonizome dataset GO Biological Process Annotations
Set type: biological process
Association: gene-biological process associations from curated gene annotations
Measurement: association by literature curation

Genes (34):
GRM3, GALR1, GRM8, OPRM1, NPR3, HRH4, CCR2, LTB4R2, GABBR2, NPY2R, EDNRB, HTR1B, PDE2A, P2RY13, EDN1, GRM2, APLP1, NHERF4, GRM7, DRD2, DRD3, GNAI2, GALR2, PRKCA, AKAP6,
GPR87, PALM, GABBR1, GALR3, ADRA2A, EDNRA, DRD4, GNAI3, HRH3

Gene list: negative regulation of cyclic nucleotide biosynthetic process
Any process that stops, prevents, or reduces the frequency, rate or extent of the chemical reactions and pathways resulting in the formation of cyclic nucleotides. (Gene Ontology, GO_0030803)
Link: http://amigo.geneontology.org/amigo/term/GO:0030803
